Organism: Homo sapiens
Source: Probes & Drugs

Targets (6):
- CCNA1 (cyclin A1): biochemical pActivity 5.6
- CDK2 (cyclin dependent kinase 2): biochemical pActivity 5.6
- NTRK1 (neurotrophic receptor tyrosine kinase 1): biochemical pActivity 8.15; cellular pActivity 8.15
- MYLK3 (myosin light chain kinase 3): inhibitor; biochemical pActivity 6.31
- CCNA2 (cyclin A2): biochemical pActivity 5.6
- FLT3 (fms related receptor tyrosine kinase 3): inhibitor; biochemical pActivity 6.46

Compound: GW284408X
